Set: PMC8522100-12967 2021 3108 MOESM1 ESM.docx-0-AR AR
Species: Homo sapiens
Database: Enrichr library Rummagene transcription factors
Study: PMC8522100
Set type: gene sets mined from supplementary tables of open-access papers
Resource: https://rummagene.com/

Genes (27):
CHEK2, RINT1, SDHD, MLH1, DAXX, NF1, EPCAM, POT1, FOXL2, KDM5C, TCF7L2, FGFR1, NTRK1, PHF6, HDAC1, MAP3K1, BLM, IFNGR1, CDK4, TSC1, MSH6, RAD51C, CBFB, SMO, FANCC,
ERCC3, AURKB
